Set: endodermal cell fate determination (GO:0007493)
Species: Danio rerio
Database: FishEnrichr library GO Biological Process GeneRIF Predicted zscore
Set type: genes predicted for the term from their co-expression with genes already linked to it

Genes (104):
tp53, tbxta, sall4, cdc25b, her1, carm1, plrg1, brd2a, her5, sfrp1a, sox19a, tcf3a, vangl2, akap12b, her7, pias4a, mych, mapk14a, slc16a1b, cxcr4a, ssrp1a, eif4ebp3l, hes6, fbl, galnt3,
bmp7a, nanog, ezh2, ncaph, cdt1, uhrf1, lbr, dld, cnot8, snu13b, nusap1, ryk, snw1, smo, pcna, ror2, bptf, prim1, vrtn, ctbp1, foxh1, snai1a, dvl2, cyp26a1, esco2,
ccnd1, elavl1a, gdf9, leo1, gbx1, asb11, atp2b1a, gpc4, pip5k1aa, dtl, stm, nolc1, aurka, smarca4a, wdr18, ttk, hdac1, dhx16, ddx27, dkc1, sox11b, ccne1, ctcf, chd7, sae1,
sox3, tdgf1, foxi1, cdk9, tbx16, vgll4l, rarab, id1, nucleolin, slc43a1a, kri1, gdf3, tor1, sp5l, cenpw, etv4, rap1aa, igf2bp1, smarcc1a, wnt11, gspt1l, hcfc1a, ddx39ab, apela, rac1a,
sox11a, bmp2b, smad5, nipblb
